Ocular albinism
Homo sapiens, Enrichr library Jensen DISEASES

Set type: genes associated with a disease
Resource: http://diseases.jensenlab.org/

Genes (29):
- ANOS1 (anosmin 1)
- ARSL (arylsulfatase L)
- CACNA1F (calcium voltage-gated channel subunit alpha1 F)
- CLCN4 (Cl-/H+ antiporter 4)
- EIF5 (eukaryotic translation initiation factor 5)
- FRMD7 (FERM domain containing 7)
- GNAI3 (G protein subunit alpha i3)
- HERC2 (HECT and RLD domain containing E3 ubiquitin protein ligase 2)
- HPS6 (HPS6 biogenesis of lysosomal organelles complex 2 subunit 3)
- LRMDA (leucine rich melanocyte differentiation associated)
- MITF (melanocyte inducing transcription factor)
- MKLN1 (muskelin 1)
- MLPH (melanophilin)
- NLGN4X (neuroligin 4 X-linked)
- NOLC1 (nucleolar and coiled-body phosphoprotein 1)
- NYX (nyctalopin)
- OCA2 (OCA2 melanosomal transmembrane protein)
- PMEL (premelanosome protein)
- SHROOM2 (shroom family member 2)
- SLC24A5 (solute carrier family 24 member 5)
- SLC45A2 (solute carrier family 45 member 2)
- STS (steroid sulfatase)
- TBL1X (transducin beta like 1 X-linked)
- TBL1Y (transducin beta like 1 Y-linked)
- TYR (tyrosinase)
- TYRP1 (tyrosinase related protein 1)
- VCX (variable charge X-linked)
- VCX3A (variable charge X-linked 3A)
- XG (Xg glycoprotein (Xg blood group))
